DOPA-responsive dystonia
Saccharomyces cerevisiae S288C, Alliance of Genome Resources disease annotations

A dystonia characterized by generalized dystonia, diurnal fluctuation of symptoms, and a dramatic therapeutic response to L-dopa that has material basis in heterozygous mutation in the GCH1 gene on chromosome 14q13.

Identifier: DOID:0090043
Synonyms: autosomal dominant Segawa syndrome; DOPA-responsive dystonia, autosomal dominant; DOPA-responsive dystonia with or without hyperphenylalaninemia; DRD; dystonia 5; dystonia 5, Dopa-responsive type
Parent terms: is a autosomal dominant disease; is a autosomal recessive disease; is a dystonia
Evidence codes: IEA electronic annotation

Associated genes (1):
- FOL2 (GTP cyclohydrolase I): implicated via orthology, IEA based on GCH1 (Hsa)
